Organism: Mus musculus
Source: MSigDB 2026.2.Mm, GO cellular component

Members (20):
Myh2 Myh3 Myh7 Actg2 Myh6 Myh4 Myh1 Myh11 Obscn Mybpc3 Myh14 Myh9 Myh15 Myh7b Trim32 Myh13 Myo18b Myo18a Myh8 Myh10

Gene list: GOCC_MYOSIN_FILAMENT
myosin filament
Exact source: GO:0032982
